Organism: Rattus norvegicus
Source: Rat Genome Database, Mammalian Phenotype annotations

Genes whose perturbation gives this phenotype (6):
- Bdnf (brain-derived neurotrophic factor): PMID:16899727
- Chrna5 (cholinergic receptor nicotinic alpha 5 subunit): PMID:31288250
- Crhr1 (corticotropin releasing hormone receptor 1): PMID:17015825
- Drd2 (dopamine receptor D2): PMID:12086672
- Npy (neuropeptide Y): PMID:27461754
- Npy2r (neuropeptide Y receptor Y2): PMID:15670655

Phenotype: increased alcohol consumption
greater than normal consumption of alcohol
Identifier: MP:0003545
Parent terms: is a abnormal alcohol consumption; is a increased fluid intake
